prpR iModulon
Salmonella enterica Typhimurium LT2, iModulonDB, dataset core

Regulator: prpR
Category: Uncharacterized
Overlap with the known regulon: precision 80%, recall 100%
Method: independent component analysis of an RNA expression compendium
Expression variance explained: 0.15%

Member genes:
- prpB (STM0368): putative carboxyphosphonoenolpyruvate mutase [Coenzyme transport and metabolism]
- prpC (STM0369): putative citrate synthase [Energy production and conversion]
- prpD (STM0370): putative protein in propionate catabolism [Function unknown]
- prpE (STM0371): putative acetyl-CoA synthetase, propionate catabolism operon [Lipid transport and metabolism]
